GO term: structural constituent of cytoskeleton
Species: Arabidopsis thaliana
Database: Gene Ontology annotations
Description: The action of a molecule that contributes to the structural integrity of a cytoskeletal structure.
Identifier: GO:0005200
Parent terms: is a structural molecule activity
Aspect: molecular function
Evidence codes: IBA biological aspect of ancestor; IEA electronic annotation; ISS sequence or structural similarity; TAS traceable author statement

Genes annotated directly (22):
- ACT1 (actin 1): enables, IBA; ISS PMID:8597657
- ACT11 (actin-11): enables, IBA; ISS PMID:9037165
- ACT12 (actin-12): enables, IBA; ISS PMID:8771777
- ACT2 (actin 2): enables, TAS PMID:11809837; IBA
- ACT3 (actin 3): enables, IBA; ISS PMID:8597657
- ACT4 (actin 4): enables, IBA; ISS PMID:8771777
- ACT7 (actin 7): enables, IBA; ISS PMID:8754679
- ARP4 (actin-related protein 4): enables, ISS PMID:11891255
- ARP5 (actin-related protein 5): enables, ISS PMID:11891255
- ARP6 (actin-related protein 6): enables, ISS PMID:11891255
- ARP7 (actin-related protein 7): enables, IBA; ISS PMID:11891255
- ARP8 (actin-related protein 8): enables, IBA; ISS PMID:11891255
- TUA2 (tubulin alpha-2 chain): enables, IEA; IBA; ISS PMID:1498608
- TUA3 (tubulin alpha-3): enables, IEA; IBA; ISS PMID:1498608
- TUA4 (tubulin alpha-4 chain): enables, IEA; IBA; ISS PMID:1498608
- TUA5 (tubulin alpha-5): enables, IEA; IBA; ISS PMID:1498608
- TUA6 (Tubulin/FtsZ family protein): enables, IEA; IBA; ISS PMID:1498608
- TUB4 (tubulin beta chain 4): enables, IEA; IBA; ISS PMID:1498609
- TUB5 (tubulin beta-5 chain): enables, IEA; IBA; ISS PMID:1498609
- TUB6 (beta-6 tubulin): enables, IEA; IBA; ISS PMID:1498609
- TUB7 (tubulin beta-7 chain): enables, IEA; IBA; ISS PMID:1498609
- TUB8 (tubulin beta 8): enables, IEA; IBA; ISS PMID:1498609

Genes annotated directly: enables, IBA (7):
ACT8, ACT9, AT1G64320, AT1G64330, AT2G42100, AT5G41780, CIP1

Genes annotated directly: enables, IEA; IBA (5):
TUA1, TUB1, TUB2, TUB3, TUB9
